# UV protection

Organism: Dictyostelium discoideum
Source: Gene Ontology annotations
Aspect: biological process
Evidence codes: IMP mutant phenotype

Any process in which an organism or cell protects itself from ultraviolet radiation (UV), which may also result in resistance to repeated exposure to UV.

Genes annotated directly (1):
- repB (transcription factor IIH subunit): acts upstream of or within, IMP PMID:9765592

Identifier: GO:0009650
Synonyms: ultraviolet protection
Parent terms: is a response to UV
